# type II interferon receptor binding

Organism: Rattus norvegicus
Source: Gene Ontology annotations
Aspect: molecular function
Evidence codes: IEA electronic annotation; ISO sequence orthology

Binding to a type II interferon receptor. Type II interferon is also known as interferon-gamma.

Genes annotated directly (2):
- Dnaja3 (DnaJ heat shock protein family (Hsp40) member A3): enables, ISO
- Ifng (interferon gamma): enables, IEA

Identifier: GO:0005133
Synonyms: interferon-gamma receptor binding
Parent terms: is a cytokine receptor binding
